# HP_DICARBOXYLIC_ACIDEMIA

Organism: Homo sapiens
Source: MSigDB 2026.2.Hs, Human Phenotype Ontology

Dicarboxylic acidemia. The concentration of dicarboxylic acid in the blood circulation is above the upper limit of normal. []

Members (19):
- MMUT (methylmalonyl-CoA mutase)
- SUCLG1 (succinate-CoA ligase GDP/ADP-forming subunit alpha)
- CBLIF (cobalamin binding intrinsic factor)
- ABCD4 (ATP binding cassette subfamily D member 4)
- MTRR (5-methyltetrahydrofolate-homocysteine methyltransferase reductase)
- CD320 (CD320 molecule)
- MMAB (metabolism of cobalamin associated B)
- MMAA (metabolism of cobalamin associated A)
- IDH2 (isocitrate dehydrogenase (NADP(+)) 2)
- SUCLA2 (succinate-CoA ligase ADP-forming subunit beta)
- ACSF3 (acyl-CoA synthetase family member 3)
- L2HGDH (L-2-hydroxyglutarate dehydrogenase)
- LMBRD1 (LMBR1 domain containing 1)
- PRDX1 (peroxiredoxin 1)
- MMADHC (metabolism of cobalamin associated D)
- HCFC1 (host cell factor C1)
- ALDH6A1 (aldehyde dehydrogenase 6 family member A1)
- D2HGDH (D-2-hydroxyglutarate dehydrogenase)
- MMACHC (metabolism of cobalamin associated C)

Exact source: HP:0040145
